PROX2 (prospero homeobox 2)
Homo sapiens, ChEA3 tissue library, muscle

Content: genes co-expressed with the factor in samples of this tissue

Co-expressed genes (300):
ZNF780A, ERVW-1, ZNF37A, SLC14A2, RP11-124L9.2, ZNF546, ZNF347, ZNF562, ANKLE1, ZNF493, RP1-76C18.1, TIGD1, HYKK, RP11-646I6.3, PLEKHD1, ZNF37BP, NOPCHAP1, MTO1, RP11-169L17.3, WHAMMP2, RDH16, OLA1P3, C12orf76, TPH2, BCL2L14,
TMEM236, CLN5, C4BPB, ZNF470, CCDC30, SHPRH, RPAP2, PDE6A, FMO5, GLB1L3, B4GALNT2, RP11-386I23.1, FOXL2NB, AKR1B15, SMAD2, RP11-111M22.2, SFT2D2, RP11-307A17.2, C12orf60, ZNF426, CA5B, ZNF471, ZNF773, EFCAB3, ALPK1,
SZT2, TMC2, HELB, RP11-74M13.4, PDE12, ZBTB25, SSTR2, SLC35E3, SLC27A5, RP11-455G16.1, OR7D2, HLA-L, KATNAL2, ZFP14, ZNF224, ZNF717, GALR1, CCDC125, POU5F2, PDZD9, RP11-9J18.1, AGO3, SIGLEC8, GABPB2, AC008072.1,
ZNF891, AL023806.1, CYB5R5, IQCF3, CATSPER2, GSTO2, LCLAT1, ZNF225, ATXN3, ATP9B, TTC34, FAM47E, TEX9, ZNF445, VPS13B, IKZF3, DDHD1, FAM228B, KIR3DX1, PRDM7, AP3B2, GK5, ZNF506, SLFN12L, CSPG4P12,
PATE4, ZNF26, ZNF793, KIAA1328, PGBD2, C2orf81, MLANA, CEP43, IGFL4, GOLGA2P5, CYB5R4, RP11-444E17.6, STK33, EFHC1, CTD-2554C21.2, ADAM32, NIBAN3, RP11-10O17.1, KLF8, GOLGA2P11, WTIP, FAM221A, AC000367.1, CECR7, FBXO15,
RPS6KA5, SULT1C5P, INTU, FRK, RILPL2, ACSM2A, ADGRF1, CYP3A5, WHAMMP3, PEX26, DELEC1, KIAA2012, ZNF670-ZNF695, SPATA6L, RP11-226E21.4, ZNF519, ZNF621, ZNF527, ZNF788P, CTCFL, PUS7L, MTRFR, NPAP1, GFI1B, KYNU,
LRRC57, ZSCAN30, SPEF2, NANOGP1, FAM227A, ALG11, EFCAB12, GOLGA8R, DPY19L2P2, KLRD1, ZKSCAN3, KIF6, BCAS3, RP11-536C10.3, NXNL2, RP11-44F14.1, SLC22A25, GPLD1, APOL4, TPTE2P2, BP-21201H5.1, RP11-551L14.4, CDKL5, ABCG5, ANXA13,
FSIP2, TEX35, RP11-484L7.2, IYD, RAD51D, TOGARAM2, UNC80, TCAF2, RASEF, RP11-308D16.2, FBXL20, ANGEL2, FAM241A, LRIG2, SFXN2, SCART1, TCF23, FCRL5, RP5-1198O20.5, NCMAP, NAPG, TMEM106B, PPP5D1P, MCF2L2, ZNF549,
CA5A, CCDC144A, SRD5A1, MAGI2, HINFP, WDR93, SLC6A20, ADAMTSL3, WDPCP, CHST12, HSD17B2, SCG3, GPALPP1, KPNA5, CHP2, CFAP69, SPTLC3, ZDHHC15, HLA-DQA1, HCAR1, POTEC, KIAA0825, ADH4, ZNF557, ACSBG1,
CASP14, CATSPERG, ITK, GRM6, RBM28, ZNF382, NPFFR1, ZNF440, TRAPPC3L, KCNB1, RP11-453N18.1, UTS2B, NEDD4, CCDC169, SHC4, ZNF280D, CCDC122, ZNF660, MCM9, SCAI, YWHAQP5, CCDC144BP, MYO15A, MIPOL1, TESPA1,
ATP6V0A2, SLC37A2, ZNF200, CAPS2, ZNF674, REDIC1, MOBP, ABHD12B, SULT1B1, TSPAN10, TMEM192, SIGLEC10, CAPS, TBC1D32, CLLU1, ZNF765, ZNF480, GVQW1, TMEM212, UGT1A1, ORC4, INO80C, METTL8, AL354822.1, CCDC148,
ACBD7, RP11-15J10.8, USP33, ASTN2, GPR37L1, OPHN1, INPP5B, EYS, ODF2L, NFX1, PLPP2, ZNF101, CASP10, WNT9B, ZC3H12D, WFDC11, SCN1A, SERPINA10, LILRB4, PCDHA4, FBXO24, HTRA4, NEGR1, LINS1, ZNF429
